proline dipeptidase activity
Danio rerio, Gene Ontology annotations

Catalysis of the reaction: H2O + a dipeptide with proline at the C-terminal = L-proline + a standard alpha amino acid.

Identifier: GO:0102009
Parent terms: is a dipeptidase activity
Aspect: molecular function
Evidence codes: IEA electronic annotation

Genes annotated directly (1):
- nr1h3 (nuclear receptor subfamily 1, group H, member 3): enables, IEA
